Organism: Rattus norvegicus
Source: Rat Genome Database, Mammalian Phenotype annotations

Genes whose perturbation gives this phenotype (1):
- Krt71 (keratin 71): PMID:20179389

Phenotype: thin hair shaft
the average diameter of coat hair is less than the average diameter of hair from normal individuals
Identifier: MP:0009351
Parent terms: is a abnormal hair shaft morphology
